translation
Xenopus laevis, Gene Ontology annotations

The cellular metabolic process in which a protein is formed, using the sequence of a mature mRNA or circRNA molecule to specify the sequence of amino acids in a polypeptide chain. Translation is mediated by the ribosome, and begins with the formation of a ternary complex between aminoacylated initiator methionine tRNA, GTP, and initiation factor 2, which subsequently associates with the small subunit of the ribosome and an mRNA or circRNA. Translation ends with the release of a polypeptide chain from the ribosome.

Identifier: GO:0006412
Synonyms: protein translation
Parent terms: is a macromolecule biosynthetic process; is a protein metabolic process; part of protein biosynthetic process
Child terms with annotated genes: cytoplasmic translation (48); translational initiation (53); translational elongation (34); translational termination (6); tRNA aminoacylation for protein translation (50); mitochondrial translation (19)
Aspect: biological process
Evidence codes: IEA electronic annotation; ISS sequence or structural similarity

Genes annotated directly: acts upstream of or within, IEA (182):
mrps5.L, rpl36a.L, rpl23a.S, rps18.S, mrpl27.L, rpl5.S, rpl22.L, rpl32.S, mrps7.L, mrpl18.L, rpl35.S, rps5.L, rps29.S, mrps15.L, mrpl23.S, rpl35.L, mrpl15.L, mrpl37.L, mrps6.S, rpl11.S, rps9.S, rps21.L, rpl11.L, mrpl11.S, mrps17.L,
rps11.L, abce1.S, rpl26l1.S, mrpl35.L, sepsecs.L, fau.L, rps3a.S, rpl4.S, rpl37a.L, mrps30.S, rpl6.L, rpl27.L, rpl19.S, rpl38.S, rpl29.S, mrpl16.S, rpl36.L, rpl8.L, mrpl17.S, rps6.S, rpl35a.S, rpl19.L, mrps21.L, rplp2l.S, rpl21.L,
rpl28.S, rpl29.L, rpl8.S, rpl3l.L, rps16.L, rps2.S, rps20.L, mtrf1.S, rpl17.L, mrpl3.S, mrps21.S, rps19.S, rps26.S, mrpl11.L, rpl22.S, rpl3.S, rpl32.L, mrps12.S, rpl5.L, rps14.L, rpl39.S, rps19.L, eprs1.S, mrps18b.S, rpl31.S,
mrps14.S, rps8.S, mrps12.L, eef1g.L, rps12.L, rps27l.L, rps8.L, rpsa.S, rps6.L, rps15a.S, rpl10.S, rpl13a.S, mrpl19.S, rps27a.L, rps3.S, uba52.S, rps24.L, rps7.S, rpl18a.S, eprs1.L, mrps18b.L, mrrf.L, mrpl13.S, rps21.S, rpl18a.L,
mrpl14.L, rpl34.L, rpl3.L, rpl13a.L, mrpl20.L, mrps11.L, mrpl24.L, rps15.S, mrpl33.L, rpl27.S, nars1.L, mrpl32.L, mrps16.L, rpl38.L, qars1.L, rpl18.S, rpl15.S, rpl10.L, rpl17.S, rps26.L, qrsl1.L, rps4x.S, mrps18c.L, mrpl2.L, rpl37.L,
rps13.L, rpl26l1.L, rps17.L, rps27l.S, rps2.L, rpl12.L, nars1.S, rpl18.L, rps5.S, eif1ax.S, mrps18c.S, rpl23a.L, mrpl3.L, rps27.S, rpl6.S, mrps30.L, mrps2.L, rps3a.L, mettl17.L, rps12.S, rpl12.S, rps4x.L, rps3.L, rpl27a.S, rps27a.S,
rpl9.L, mrps2.S, rpl14.S, rpl4.L, rpl23.L, rps15.L, rps20.S, mrpl4.L, fau.S, rpl10a.S, rps7.L, mrpl30.S, rpl34.S, rpl28.L, rps23.S, rpl13.S, rps28.L, rpl22l1.L, rpsa.L, mrpl9.S, rps16.S, rpl27a.L, abce1.L, rpl15.L, mrpl47.L,
rpl37.S, mrps9.L, rps13.S, mrps18a.L, mrpl49.L, mrpl12.L, mrpl32.S

Genes annotated directly: acts upstream of or within, ISS (4):
- mrpl41.L (mitochondrial ribosomal protein L41 L homeolog)
- mrpl41.S (mitochondrial ribosomal protein L41 S homeolog)
- mrpl51.L (mitochondrial ribosomal protein L51 L homeolog)
- mrpl52.S (mitochondrial ribosomal protein L52 S homeolog)

Further genes annotated to more specific terms (143):
42sp50.L, aars2.L, aarsd1.L, cars1.S, cars2.L, chchd1.L, dalrd3.L, dars1.L, dars1.S, dars2.L, denr.L, denr.S, dhx29.L, ears2.L, ears2.S, eef1a1.L, eef1a1.S, eef1a1o.L, eef1a1o.S, eef1a2.L, eef1a2.S, eef1b2.L, eef1d.L, eef1d.S, eef1g.S,
eefsec.S, eif1.L, eif1ad.L, eif1b.S, eif2a.L, eif2a.S, eif2b1.L, eif2b1.S, eif2d.S, eif2s2.L, eif2s2.S, eif3a.L, eif3a.S, eif3b.L, eif3b.S, eif3c.L, eif3c.S, eif3d.S, eif3e.L, eif3e.S, eif3f.S, eif3g.L, eif3g.S, eif3h.L, eif3h.S,
eif3i.L, eif3i.S, eif3j.L, eif3j.S, eif3k.L, eif3k.S, eif3l.L, eif3l.S, eif3m.L, eif3m.S, eif4e.L, eif4e1b.S, eif4e2.L, eif4e2.S, eif4e3.L, eif4e3.S, eif5.L, eif5.S, eif5a2.L, eif5a2.S, eif6.L, eif6.S, etf1.S, fars2.L, farsa.L,
farsa.S, farsb.L, gars1.L, gars1.S, gatb.L, gatc.L, gfm1.L, gfm2.L, hars1.L, hars2.L, iars1.L, iars1.S, iars2.L, kars1.L, kars1.S, klhdc10.L, lars1.L, lars2.L, lrrc47.L, ltn1.L, mars1.L, mars1.S, mars2.L, mcts1.L, mcts1.S,
mif4gd.S, mrpl43.L, mrpl45.L, mrpl52.L, mrpl58.L, mrpl58.S, mrps24.S, mrps35.L, mtif3.L, mtrf1l.L, mtrfr.L, nars2.S, nemf.L, pars2.L, pelo.L, ptcd3.L, rars1.S, rars2.S, rplp1.L, rplp2.L, rplp2.S, sars1.L, sars1.S, sars2.L, secisbp2.L,
secisbp2l.S, skic8.L, slbp.L, tars1.L, trip4.L, tsfm.L, usp10.L, usp10.S, vars1.S, vars2.L, wars1.L, wars1.S, wars2.L, wars2.S, yars1.L, yars1.S, znf598.L, znf598.S
